Organism: Aspergillus nidulans FGSC A4
Source: Gene Ontology annotations
Aspect: biological process
Evidence codes: IBA biological aspect of ancestor

Genes annotated directly (3):
- ANIA_02252 (uncharacterized protein): involved in, IBA
- ANIA_04631 (ribonuclease P subunit p20 family protein): involved in, IBA
- ANIA_06495 (uncharacterized protein): involved in, IBA

GO term: nuclear-transcribed mRNA catabolic process, RNase MRP-dependent
A minor MRP-dependent nuclear-transcribed mRNA degradation pathway that begins with an endonucleolytic cleavage to generate unprotected ends.
Identifier: GO:0000294
Synonyms: nuclear mRNA catabolic process, endonucleolytic cleavage-dependent decay
Parent terms: is a nuclear-transcribed mRNA catabolic process
